Organism: Drosophila melanogaster
Source: Gene Ontology annotations
Aspect: biological process
Evidence codes: IDA direct assay

Genes annotated directly (3):
- 4E-T (eIF4E-Transporter): involved in, IDA PMID:25179781
- cup (cup): involved in, IDA PMID:25179781
- Thor (thor): involved in, IDA PMID:25179781

GO term: negative regulation of eukaryotic translation initiation factor 4F complex assembly
Any process that stops, prevents or reduces the frequency, rate or extent of eukaryotic translation initiation factor 4F complex assembly.
Identifier: GO:1905536
Synonyms: down regulation of eIF-4F assembly; down regulation of eIF4F assembly; down regulation of eukaryotic translation initiation factor 4F complex assembly; down-regulation of eIF-4F assembly; down-regulation of eIF4F assembly; down-regulation of eukaryotic translation initiation factor 4F complex assembly
Parent terms: is a negative regulation of protein-containing complex assembly; is a regulation of eukaryotic translation initiation factor 4F complex assembly
Regulates: negatively regulates eukaryotic translation initiation factor 4F complex assembly
